Disease: spinocerebellar ataxia 27B
Species: Mus musculus
Database: Alliance of Genome Resources disease annotations
Description: An autosomal dominant cerebellar ataxia that is characterized by the onset of gait and appendicular ataxia in adulthood, usually around age 55 (range 30 to late eighties) and has material basis in heterozygous GAA(n) trinucleotide repeat expansion in the FGF14 gene on chromosome 13q33.
Identifier: DOID:0061137
Synonyms: SCA27B; spinocerebellar ataxia 27B, late-onset; spinocerebellar ataxia type 27B
Parent terms: is a autosomal dominant cerebellar ataxia
Evidence codes: IEA electronic annotation

Associated genes (1):
- Fgf14 (fibroblast growth factor 14): implicated via orthology, IEA based on FGF14 (Hsa)
